Organism: Bos taurus
Source: Gene Ontology annotations
Aspect: biological process
Evidence codes: IEA electronic annotation

Genes annotated directly (1):
- C7H19orf67 (chromosome 7 C19orf67 homolog): involved in, IEA

GO term: lipoprotein lipid oxidation
The modification of a lipoprotein by oxidation of the lipid group.
Identifier: GO:0034439
Parent terms: is a lipid oxidation; is a lipoprotein oxidation
